# SCML2 (Scm polycomb group protein like 2) (part 1 of 2)

Organism: Homo sapiens
Source: TFLink, small- and large-scale evidence

Targets (6750):
LCN10, YBX1, RHEB, SLC49A3, DENND5A, MRPL20, MFGE8, TMEM242, RASGEF1B, ODF2, TMEM258, C2CD5, FAM13B, ZFP69B, SQSTM1, PDGFB, SIRAL2, CNPPD1, DENR, MAPT, APEH, SNU13, PRORP, PPP3CC, PHF3,
UFL1, INTS14, ECSIT, ZNF580, GSTCD, COX5A, CDK19, NCBP3, RGS9BP, ZHX1, NOSIP, TIMM17B, ACAP3, SYCE1, DUSP16, KIF13A, USP1, ROBO2, PNRC1, SP5, POLR2B, IKZF3, TTC17, XPO1, IRS1,
NGEF, LRP8, TRAF4, ORAI1, TTLL11, ARHGAP12, ENPP7, TMEM231, RGMB, TAPBP, PPP5D1P, NFATC4, SLC38A10, AHRR, SNAPC1, CWH43, PPP1R12B, CNIH3, ATP4A, QARS1, MARCHF6, MED13L, RBM8A, PAOX, DGLUCY,
PIAS3, EPAS1, BCL2L13, ZFYVE9, KAT6A, HSP90AB1, NDUFS3, ZNF584, NPPC, PLPP2, ELMOD1, LYRM4, REV1, C1QTNF2, RBM10, ZC3H3, MOB1B, PTPRS, TPRG1L, TSPAN14, DNAJC9, DOT1L, TFE3, BCAR1, TKFC,
EMC1, PI4K2B, SEPTIN6, WSCD1, BLOC1S1, CHAF1A, CPSF3, UCK2, TSGA10, IER3, YAF2, GGN, PTGFR, CYP2D6, SEC24C, CDKN2A, RIPOR2, HCFC2, DNAJC2, MPP2, ELF2, WDR26, STRBP, RHOT2, WSCD2,
THOP1, PIK3AP1, PPP1R13B, IDH3G, TCERG1L, SCAMP2, ATP10A, B3GALT5, POC1B-GALNT4, EME2, METTL6, FBXO9, VPS4B, LMX1B, CCT6A, CCDC194, HAUS7, RPS19, H2BW2, ISYNA1, TPST2, MIER3, GDI1, RHOA, TBC1D5,
TSC22D4, NRG1, RPS26, AFF4, ASCC3, EFTUD2, S1PR5, EGLN1, GFAP, CIPC, SERTAD2, SENP8, HYCC1, ACOT11, GRIN2B, MIEN1, C1QBP, VAPA, ARHGEF17, KCNH5, SYNGR2, SH3KBP1, ERBIN, MAML1, NAT10,
LRRK1, CCDC187, BACH2, FAM169A, FBXO30, RASSF3, ZC3H14, GLT8D1, ARHGAP4, TDRD10, IKZF1, OTULINL, EPHB4, TRAF1, TMED9, MEIOSIN, MIDN, DCAF11, DNAJB6, SKOR1, BAP18, ADCY7, RAB33B, MAP3K14, CD2BP2,
ZNF74, ZMYM3, EFCAB10, ITGA3, CACNA2D2, ZNF490, PRKAB2, GLI4, RTKN, VAX1, GREB1, CCDC107, SLC25A44, FUZ, ITPR2, DCDC2C, MRPS16, NDUFV3, ACOX1, PTTG1IP, TMPRSS2, ANKRD54, SRD5A1, ZPBP, SSU72,
COL5A1, NUP133, URI1, ARID4B, SMARCD3, IRX5, POMT2, LTB4R, ANKRD26, MRPL13, HSPE1-MOB4, VWDE, ARMCX4, PARP8, FOXK2, EHMT1, POLR3K, CHIC1, NCS1, RAD9A, TEF, MPI, HBP1, SMIM12, SNUPN,
USP30, ST20, KDM4B, NRG4, USP43, WDR7, GNAO1, LRPPRC, PPP1R27, RPS9, PIGZ, BLVRA, RNF10, PRRT2, HID1, OSBPL7, STYXL1, USP9X, HS3ST1, RCN3, CASTOR1, SPINT2, PHF2, E2F6, NFE2L1,
MTMR14, CT55, NCLN, ACTB, MED15, PXYLP1, TRA2B, SV2C, EIF4E, RARS1, ZBTB7A, PRPSAP1, RPF2, NRAS, MEGF10, NET1, NFATC2, URGCP, DCXR, KCTD16, TSC2, FBXO17, CRPPA, ADAMTSL5, GRIP2,
TSC22D2, GPR158, HNRNPH2, RPL36AL, PHYKPL, ABTB3, PAXIP1, SUPV3L1, ARHGAP26, MICAL3, ZFP82, CYP2S1, CUEDC2, EIF3D, DNM1, FAM3A, NRXN2, REEP5, CLDN3, ZNF559, CCDC142, GGACT, ZNF185, PCLAF, TBC1D13,
NPM3, UBE2E3, RNF24, SP3, RBM14, MYG1, CD99, ATXN2L, ANKRD23, VDR, PHF10, IER5, ATP6V1E1, FAM43A, RNPS1, SLC25A6, AP2A2, MTMR9, GET3, HMBOX1, MAEA, PRCC, SAR1A, RNF166, SRA1,
MAFB, CALB1, AKR1E2, CACTIN, VDAC2, ZNF576, RAB23, DNAJB14, F2RL3, TIAM1, ATP5F1D, BABAM2, UBE2J1, EIF3J, KHK, MRPS5, SLC36A1, HACD3, SLC38A3, TCP11, CAPG, SURF2, ZDHHC22, PRMT1, ZNF420,
TPT1, EDA, PHTF1, HOOK2, STK11IP, PIGQ, LZTS3, EIF3I, GDI2, SLC2A13, EEF1AKMT4, ASPNAT, STAM2, NRSN2, ARIH1, HK2, RPS6KA2, REXO4, WDR90, MTHFD1, LRRC59, H2BC15, COX6B2, NOX4, ZC3H12D,
AP5S1, DNM1L, BAIAP3, AKAIN1, TUT7, GGA2, MRPL52, SEL1L3, DRC1, NUDT11, BAX, CARINH, SLC38A8, MIMS2, SYS1-DBNDD2, CNIH1, DCPH1, PTGDS, KIAA1217, ERG, STIM2, MORC2, WNK1, TM2D1, GRIPAP1,
DOCK7, XRCC4, TSNAX-DISC1, PHETA1, PDK3, FAU, SLC43A1, PABIR3, CAMK2G, RPS6KA6, NDUFS1, STRADB, TLN2, CUL2, CD63, NHSL1, PTPDC1, C9orf43, CWC15, METAP2, KLHDC2, EPHB6, APC, HUS1, GRIN2C,
RASSF7, IRAK1, SPESP1, HPS5, TPD52, SPOCK1, DDB1, SH3RF1, CLK3, ZDHHC14, KLC2, TUBGCP2, LCNL1, ZBTB24, NTRK1, H2BC11, COPS3, NCAPD2, SBF1, DST, DRC3, VGLL4, ITPRID2, ESRRA, NMU,
NHERF2, SYT10, ATXN3, RBBP4, MYOG, LARP1, WNT1, CFL2, CDV3, NPR2, FBXL17, MYB, ADRA2A, MTIF2, NABP1, UBTF, TLCD4, PPP2R1A, THOC2, SPEM2, NOP56, POPDC1, NOL4L, TPRA1, GPC3,
FCHO1, STK25, CLSTN3, NTMT1, LZTR1, PRDX1, COPE, CCNYL1, CAST, DCLRE1A, TUBA1C, ALKBH7, STX10, RNF19A, GPM6A, PRMT7, PHF21B, GNL1, HPN, NEIL1, CCDC28B, UTRN, PROM2, SCLY, NFKBIB,
GZF1, CDK13, MTERF4, ZNF23, ZC3HAV1, TMEM169, ANKS3, S100A1, FHL1, SPAG8, MUC3A, CORO1B, CPTP, ANKRD27, APTX, SLC29A1, CHMP4A, CUL7, DNAJB9, MAVS, RHBDD3, RTL8A, FAM120AOS, EGFLAM, TFAM,
USP21, EXO1, GEMIN8, DPY30, MRPL21, LAMB3, FJX1, ZEB1, RNF138, ASIC3, CYB5R3, PHF20L1, AIF1L, DPH6, COX19, STMP1, ANGPTL4, CDKN1A, GTF3C4, HOXC13, DUS1L, SGK1, TTYH2, PDCD10, AP1M1,
CIAPIN1, BAIAP2, MINDY2, TMEM11, CEP89, ZNF768, C14orf93, TOR3A, MDK, PLA2G4B, FXYD5, SNRPD3, CCKBR, DIP2A, MCM4, MLLT6, SLC9D1, STAT5A, MTRES1, PLEKHG4, CCDC42, DDIAS, HRAS, WNT3A, TK1,
HDLBP, STRN, PCDHAC1, PVALB, FBLL1, ENO1, COL4A4, ZMAT5, MCTP1, EML4, MRFAP1, ODR4, HYOU1, TBXT, MAFG, PRKAG2, HCN3, SLIT2, ERAL1, SCN1B, HACD1, NOTCH4, CTDP1, IFT88, SLC39A11,
GLS, DYNC1I2, AMZ1, PARD3B, NOC3L, YIF1A, CASTOR3P, DNAH2, UBL7, CDS2, MAN2B1, ATG5, ATP1A2, XXYLT1, MCM7, VSNL1, RSU1, ISL1, DHX33, ELP2, KDM4C, TWNK, CPD, FLT4, GHITM,
FDXR, CASP2, FOXJ2, RPRM, UBE2H, EML6, LMNB1, RC3H2, LEF1, GTF2H1, BAZ1A, FGF22, SSTR3, DSCAM, CCNC, GABPB1, SYT13, ASIC1, PRRG4, RBM25, PECR, KMT2E, SF3A1, OSBPL8, C2,
EMC8, ALKAL2, HAMP, COX6B1, VWA8, SPHK1, ACVR1, FRS3, CES2, TSR2, PEX1, POU2F3, FXN, COMMD9, CD9, BNIP1, TECR, SLC24A4, TREX1, CELSR1, C12orf42, IL5, SERAC1, GPR17, OPLAH,
AAK1, ZNF785, PIMREG, KLK10, AXIN2, LATS2, ALDH18A1, CIMIP4, LHFPL5, CTCFL, BRD1, OCIAD1, NFS1, PTMS, ZNF177, CTTN, CDC42EP1, GATA5, FXYD1, MAST4, ANXA2R, SYNM, ELOA, EIF1, WDR81,
GATA6, GLRX3, SGO2, EIF1B, METTL17, SEL1L2, WASHC2C, ATXN7L2, PDK1, PRPF40B, FASN, TTPA, MELTF, EPN2, HEATR1, GALNT9, RCN2, CZIB, NMRAL1, CD164, DGKE, SELENOS, ARHGAP23, ETNPPL, SUB1,
ZMYM4, ERO1B, VDAC1, CMAS, TMEM63B, TLK1, POLR1C, PPAT, HDAC2, INTS3, EIF2AK2, NUP93, PKDCC, MYL5, ADAMTS20, ACTN1, NTNG2, GEMIN4, NKX6-2, LRP1B, PSD, PKD2L2, EIF4E2, TCEA1, SPAAR,
SRSF2, SLC45A2, CKLF, ATF7IP, NAT9, GON4L, ELOB, RMI1, MAK16, CEACAM5, LUC7L, BRD2, FAM219B, RACK1, MCM3, ZNF740, TM9SF4, NAA80, PCMTD1, TAFA2, CHRNA4, TMEM225B, GPR63, FBXO32, PALS1,
SLC17A5, PAXX, PCID2, PSMB10, AGAP1, TOR1A, LMBR1, RBCK1, NOP9, PTBP1, MC5R, RAD50, G6PD, SPEF2, SHMT2, CCNL2, CHTOP, COG5, PITPNM1, CNKSR2, NDUFB7, MAEL, NAT16, NDUFC2, MBNL3,
EEF1B2, LPCAT3, WRNIP1, SLC38A1, ARHGAP21, TPRN, LCN8, TVP23A, ZNF563, NFIL3, PMP22, FAM216A, PHC2, SLC35F1, PRTG, LRRC15, NAA38, ATP6AP1, ZNF804B, TMED3, PPIL4, SEPTIN8, SCO2, PLPPR2, HDDC2,
CXXC5, UBE4B, SLC1A6, EPS8, ZNF518A, CCDC137, PCDH7, EMC4, CBX2, PLAC8, PRPF40A, ACVR1B, MDM4, TRHDE, SEPTIN9, RYR1, LIPT1, DDHD1, PACS2, HCFC1, RPL4, ALDOA, LRBA, ADRB1, NFKB2,
TMSB15B, TMEM123, PTCH1, POU5F1, GTF2F1, LANCL2, TOMM6, NECTIN2, S1PR4, SRCIN1, CENPO, SHISAL1, RNF213, TCP11L1, MGA, CMTR1, SLC25A29, MAIP1, MRPL37, ACSS3, TELO2, NFIB, IL6R, TMPRSS4, INTU,
PRPF8, NPTX1, RBM48, SNX25, BEGAIN, MOXD1, TIMM50, DNAJA4, SRRM3, EIF3B, OGDHL, LRRC49, GALK1, TOX, SLC6A5, SNRPE, ENSA, SNX16, TSSC4, TXNL1, PLEKHG5, CCNDBP1, RMND1, UNC45A, APBA2,
TUBD1, DPP3, NAALADL1, VRK3, BRCA2, MEF2B, TRUB1, PAQR6, RNF150, E2F7, TLL2, SEPTIN1, PYURF, CDKN1B, ASB7, PWP1, EEFSEC, ZNF536, LIPA, STXBP5, TAF6L, DPY19L3, ST3GAL1, PPARA, ATP1A1,
TBCA, HNF1B, MAPK3, AP4M1, LAMA3, SORCS3, MTA3, SLC25A33, FOXRED1, NBL1, RMC1, SLC9A7, PRKACA, FBF1, BTBD1, MIS18A, EIF2B3, TRABD, AKT1S1, ACP7, MRPL49, AMFR, ACY1, SSUH2, ACOT7,
TPM3, HMGB3, NR3C1, SEZ6L2, HERC1, TBC1D9B, MRPL53, FZD8, PORCN, COQ8A, MGLL, CEP131, PHACTR2, LBX2, SCYL3, TRAM2, MCM5, RHPN2, COA1, SAMD4A, CCAR2, DHRS12, ATF5, CDKL2, TRIM52,
PEX7, SOX18, SLCO5A1, C8G, ROGDI, SYT3, TIGD7, COPS8, SFT2D2, MMAB, PALM2AKAP2, ITGB7, MACO1, GRID1, SLC16A10, ACSL3, TAF1D, AMZ2, FUCA2, RAB3C, MET, JUN, RPL17, PCDH15, HBEGF,
RANBP1, HBS1L, PACC1, SUGCT, RET, THTPA, ARMH3, DNMT1, PKNOX1, C2CD3, MGST3, PYCR2, GADD45B, COL17A1, AHCYL1, SH3BP5, APH1A, RDH14, LARP1B, SF3B2, DYRK1A, ZNF385A, GTPBP6, HOXB8, POFUT4,
NRF1, HDAC4, CARD10, UIMC1, EEIG1, VSTM5, ZNF764, HNRNPH3, CYB5D1, ORMDL1, KXD1, SYVN1, HELQ, NR4A1, HNRNPD, SAMD5, IMPDH1, CLASRP, NQO2, ZNF511-PRAP1, VMA12, TMEM105, ZNF280D, PODNL1, HACD2,
FUBP1, SMYD2, LRRC4, HES6, WDR46, CRELD1, SLC45A3, CHD3, CKS2, HSD17B1, RRAGD, PSMD4, TUBE1, CENPS, AMDHD2, HSPA1A, BBS1, UBE2Q1, COL4A2, KCNN2, CDCA7, TRMT61A, RIMOC1, EIF5A, C6orf136,
CUL9, GGT1, SLC16A1, CLPB, TAF5L, FGFR1OP2, CCNL1, GRM8, NCOA6, NSD2, COX17, NFYC, URB1, TMLHE, ZBTB14, TRERF1, TBC1D9, IRS2, RAB18, SHTN1, UBAP2, TOM1, DDN, DSTYK, EIF2S3B,
RPS24, DDX39B, RABAC1, MUC12, PYCR3, ELOVL2, C1QTNF12, CEP78, JOSD1, REXO1, HERC5, FOXP2, GNAL, DBF4B, CDC73, CBX6, ING5, PPP1R3G, ITPK1, ZNF821, SLC15A1, ATP6V1C2, NLN, AKAP8L, MAPK8IP3,
KIF23, CAMK2N1, FKBP11, SLC25A46, CHAMP1, SEH1L, FMC1, GTF2I, PSMA1, UNC119, EXOSC3, KIAA1328, KAT5, JTB, LRRC63, SMS, AEBP2, ENOPH1, TGFB1, METTL3, RAI2, COA3, DNTTIP2, NRGN, NEMP2,
OTUD7B, OARD1, PBX3, BABAM1, RHCE, ABHD6, PLEKHG6, DCUN1D3, DEPDC1, KCTD17, ARMC9, SUSD6, HMOX1, NKX3-1, CLU, GNB4, TMEM178B, DRG1, CDKL3, CPEB1, GAK, SCAMP3, ADAP2, GFER, RACGAP1,
IZUMO4, PDCD7, CUL3, SNCG, MANEA, ZC3H18, HAGH, ARPIN, FXYD3, CECR2, HNRNPUL1, PURA, ACTG1, RTL8C, ARMC6, ACRBP, IL3, SPRING, STXBP2, PPA2, YY1, FXYD7, FAAH, CTR9, LSM7,
NDUFS2, PSEN2, GPI, SUPT5H, TM2D3, CLHC1, SHKBP1, ZC3H11A, FLNA, SEPTIN5, MAST2, BICC1, SNX1, ISLR2, CC2D1A, YIPF2, CAMKMT, MAZ, UNC79, PALS2, NOS1AP, EIF4G1, CYTH1, ZBTB17, CLOCK,
SARS1, HSBP1L1, LRATD1, ZNF233, CDK4, IPO11, CENPE, USH1G, NRP2, MORF4L1, ZNF655, TRAP1, ALDH7A1, RRP8, LGR5, DAPK2, MGAT3, MAP3K5, IFT56, CHRNB4, RAB37, C19orf38, GBA1, DPH1, WDR45,
HINT1, D2HGDH, BCAR3, NEU1, SLC16A3, NUDT22, CLTB, ZNF138, PCBP3, SCGN, SNRPA, DISC1, RNF113A, RALB, HERPUD1, NACA, TSPAN31, FZD7, NOL6, ST7L, NR1I2, FOXE1, ETV4, TFDP1, EIF2AK1,
SHOX, ASRGL1, RASSF8, PFKFB4, ZNRF1, CSGALNACT1, MOCS3, KLF1, SIK3, RUFY2, ACBD4, ELOC, KLHL12, ADAM15, HOXA7, KDM3B, CTSA, VPS9D1, ARHGDIA, USF2, S100PBP, CAPN10, CRKL, RARG, HHAT,
MON2, XYLT2, AKIRIN2, GPR162, IPO4, RPS29, EPHX1, TNFRSF1B, RRM2, APOBEC3C, SLC35A2, AP5Z1, SHPRH, PIGG, CHGB, HIPK3, SLC38A12, HCRTR1, WHRN, PPP1CC, SNX33, PUSL1, CDHR1, LARP6, RMND5B,
FCHSD2, LGI1, NRIP1, AQP4, ALG3, MRPS6, RIC1, LY6G5B, NUTM1, RBBP8, CHTF18, LYL1, CBFA2T3, ATAD3B, NOP16, NUDT9, PPDPF, ATP1B3, MIMS1, PEX14, PLCB4, PYGO2, MSL1, MFHAS1, DENND6A,
AKAP8, INPP5F, ZNF423, SKI, FAIM, ARID1A, PKP1, EMX2, MBD5, FBXO21, CDH2, AATF, TALDO1, ZBTB35, JMJD4, NDUFB6, KCNJ3, SLC35E3, MTFR1L, BAIAP2L1, ATOSA, NTAN1, ZMIZ2, ADCK5, MBOAT2,
MAP1LC3B, MPC2, LCOR, CHID1, RTEL1, ZNF384, CACNG8, TRA2A, WDR36, ABHD11, LRRC3B, KLHL2, BUD23, LEMD2, PLEKHH1, ERCC6L, IGF2R, TSEN34, AVPI1, RUSC1, SARS2, NARS1, TCEANC, ETV2, PRDM14,
CHST8, OXLD1, GOLGA1, TNFSF9, CLIP2, CYSRT1, SOX12, TOR1B, RPL19, UTP18, B3GALT6, WDR11, PAAF1, MTG2, FBH1, CTBP1, DYSF, STIP1, KPNB1, IMMT, SMTN, MRTO4, ADAT2, CRIM1, TMEM127,
PPP2R5C, DPP9, GSTO1, RNF227, ADARB1, DMGDH, DPCD, CIAO1, EPDR1, TULP4, CCDC88A, CFAP74, LSG1, NFIX, CISD3, CREB3L4, SCAMP4, CLCNKA, TRIP11, KIAA1958, APBB2, COMT, UXS1, ADAM9, AURKAIP1,
BCL9L, PPP2R3B, CDC25B, OPN3, SLC25A4, IGF2BP3, C4orf36, FAM117B, HACL2, PCOLCE, RGS6, RRAGB, MROH6, B4GALNT3, GDAP1, SNRPD1, NSL1, FYRD1, FIP1L1, CACNA1A, ATP6V1C1, KCNA1, MCM2, ANKRD52, ODAD1,
CCDC91, RUNX2, ZNF574, SMCR8, ZNF326, LRRC8D, MESP1, LRRC47, CD320, MRPS2, RNF145, YPEL1, SLC13A5, BDKRB2, TCF23, PRLHR, CENPA, MFSD12, RCCD1, ZMYND15, ATP6V1G2, TMEFF1, ENAH, HTR7, ZMPSTE24,
CUL4A, HDDC3, MYCBP, TRIM46, TBC1D16, CHPF2, RER1, RECQL4, RCBTB1, TEX51, MAFK, ATP2C1, HMGN5, DNAJC25, ANKRD13D, RNF135, RING1, HTATSF1, NMUR1, DMRTB1, SEMA6A, CAMLG, FBXW11, ORC5, ERAP1,
UBE2I, CRYBA2, CARD11, PNMT, TOMM7, YBX3, TEX22, SLC44A1, NAA30, CFAP298-TCP10L, EXOC3L4, ZMAT1, RPS27, REXO2, ODAD3, BHLHA15, BRD8, POLR3G, PTPRK, TMOD1, NRG3, RALGAPA2, MCPH1, UBE2B, FIG4,
ZHX2, ANO10, GET4, MTCH2, TMEM150A, B3GNT2, EP400P1, RAB27B, ATP13A1, GFOD1, THAP10, CEND1, PAXBP1, ST3GAL5, TOGARAM1, TRIM13, HOXD10, SCN4A, PIAS4, HGS, LYPD1, DCP1A, ADI1, TBC1D22A, MARCHF7,
ITPRIP, TXNL4A, CALM2, ADCY2, ST3GAL6, CRLF1, CISD2, GTPBP3, HNRNPH1, CPED1, MBD6, TRPC5, SPAG5, ENTPD8, ANXA7, PSMG1, ARHGEF39, ARMCX2, RANBP9, PDE9A, SLC35F3, FOXM1, ACER2, BIRC5, ATP5F1A,
ZNF503, LHX1, GCN1, KMT2B, TTC34, ALG12, URB2, PARP16, GPC4, KRCC1, MRM3, SRCAP, GLRX5, OBSCN, MBLAC2, PSMD2, RMDN1, RPL14, ATP6V1H, DMRT3, FAHD1, TMEM120B, PSME3IP1, KIF15, HPCA,
SLK, UQCRH, TMED1, CRIP2, MYO18B, NYAP1, POU3F1, ZFAND6, TRIM65, MAP3K6, FST, FSCN1, NKPD1, FH, GNAI2, SNX8, VASH1, ZNF227, KLF6, NEO1, BAG4, SMARCA2, NEURL1, PCDH12, MCM3AP,
VGLL3, SNAPC5, GSTM3, CXCR4, EGFL6, TRPA1, PPT1, RPS27L, JMY, MARS1, NAA20, RSPH6A, GTF3C2, BTBD6, PRICKLE4, TMEM107, FBXL15, CD47, HOXD8, FUS, LTBR, ZNF639, AFMID, SLC7A7, DRC8,
FAT3, POP1, ACSL4, ECE1, ASS1, NUCLEOLIN, DNAJC16, PNKP, ARHGAP5, FAM78A, PRXL2B, CYP4F8, COX4I2, UBE2M, H3C1, PIGA, PPP1R9B, ADAM11, ARHGAP45, ZSWIM4, SUGP1, SNX30, LRCOL1, C2CD2L, TTC9,
ZGLP1, JAG2, ANAPC2, ANKHD1, TBC1D2, CHSY1, AP1S2, ROR2, TMEFF2, RRP1B, RAB11FIP5, PLXND1, MRPS31, GATC, EPHA2, SIX1, PSMF1, ACCS, TUBGCP3, STX18, TRAPPC2B, COPS5, HYKK, UVSSA, PRR22,
ANP32A, LUZP1, RPLP2, DLX6, MRPL4, PEX10, ADCYAP1R1, MANEAL, DHDDS, UBXN8, ANKRD13B, PRKAR2A, PTPMT1, ZNF219, HERPUD2, ATPSCKMT, NR1D2, PSMA5, GSTK1, WDR25, COA7, EOGT, TCTN3, MCRIP1, EGFL7,
SBNO2, FRMPD1, CNTFR, MAG, PANO1, CTNND2, TBL1XR1, DYNC2H1, GTPBP10, NAA40, SPACA9, TUNAR, PCBP2, BRD4, TOB2, HIF3A, SLC35F6, SLC26A5, GTF2H5, FGD1, AMMECR1, CERS6, TUBB6, GFPT2, BET1,
GGH, HEBP1, TEDC1, QRFPR, PRNP, RBMX, WDR59, FBXO45, EIF4G2, CYP19A1, IL7, ZBTB25, ALG2, SHFL, ASPSCR1, ECH1, ZFP36L2, TRNT1, BEAN1, RFXANK, XAB2, CGB1, LRWD1, NSFL1C, NCOA5,
PRB3, SMNDC1, DENND6B, QNG1, EEF1E1, FBXL19, HIRA, TTC23L, TBL2, PAFAH1B1, GRK1, TPGS2, DDX18, MRPL46, VGF, WDR62, HPS1, TFEB, CCDC33, BMPR2, RBM34, SVIP, PRKCH, SULT4A1, SEMA4C,
SGSM2, SLC2A8, TMEM108, RGS7, MFN1, RPS5, LAMC2, TMEM222, GPR176, INSIG1, SPTBN4, GLUD1, C3orf86P, PERM1, GXYLT1, ENTREP3, CTRL, HP1BP3, PAQR5, POLR1A, H1-4, FGFR3, MYMK, IFITM2, ZNF367,
RIMKLB, GRIN3B, ZNF607, TMA7, UBXN6, GCC2, NBPF14, ARPC4, RORC, NUP37, TLE5, CELF5, PLCH2, FSCN3, TMEM229A, PRMT2IP, WDFY3, CPSF4, FNDC4, CIC, PTGER1, FZD6, NUP155, PAAT, TXN2,
DRC12, SYBU, CPE, MSC, BRF1, GATM, DNAJC10, COX16, PWWP2A, SAV1, ARHGAP27, DNLZ, UBE2D2, TBX5, NPY1R, DQX1, ITGA2B, RAB5A, FZD1, INTS13, LRP2, KIFC1, EPHX4, MUC6, PKN3,
ITGA7, GPR37, SEPTIN2, TCOF1, RPL18, FBXO38, RAB11B, MYL4, AHSA1, IRF7, FLT3, MEPCE, MAF1, FOXQ1, NSA2, MTFR2, TBCD, EIF4E3, BRIX1, ATG14, TLCD1, PSMD3, CHRNA7, SYNRG, DNM2,
USP15, RTL10, RBM22, PPP6R2, POLR2A, MED31, NELFE, ERGIC1, GK, COA6, PRIMA1, WWC3, GNPDA1, SLC34A3, DUSP5, RCE1, CSRP1, GSTA4, DGKK, VPS52, MED19, NPLOC4, HNRNPR, SEMA4B, NADK2,
AIP, ZNF747, GPR137B, VARS1, ACTR2, NAA60, TMEM9, COPB1, DMKN, SPSB4, CCSER2, SEMA4G, POLDIP2, NDUFA2, MCTS1, UNC5A, LHB, DFFA, TRIM41, E4F1, CNN1, TRPC3, NEK8, SEC61B, TSR1,
PELI3, SNRNP48, EMC6, SLC35A5, EIF2AK4, ZZEF1, PPME1, C19orf47, ANXA4, FANK1, RRP15, DIMT1, UTS2B, BCL2L11, KRTAP10-6, STXBP3, PLK2, ALOX12B, TRIM36, NSMAF, ZBTB1, SESTD1, FLJ20019, ZNF462, SRP9,
KDF1, INPP5J, SNX17, ZFYVE21, UNC13B, SSBP4, S100A10, TET1, SSC4D, BPTF, ADGRL1, SYNE2, SHARPIN, PIERCE1, PKMYT1, SGTA, NANP, MDN1, PHLDA3, FAT1, TMEM200C, L1CAM, AMN, PAIP1, EIF2A,
POLE, SLC43A3, DPF1, LY6K, TFR2, GARNL3, SUSD5, ZNF529, RBAK-RBAKDN, TAFAZZIN, HLA-DMA, HMGN1, ZYG11B, PGRMC2, RNF225, SHLD1, RXYLT1, R3HDM4, ZIC3, NOM1, PPP1R13L, PHAX, ABCC9, EMG1, MCHR1,
EIF4A2, CCDC124, ZNF514, SFTA3, YRDC, RAP1GAP, CAMSAP1, ZNF593, HAUS2, LATS1, SCPEP1, HSPA9, MTERF3, TRIM7, MAP4K1, MAP2K1, DDHD2, UGGT1, MRTFA, AKT3, PEF1, FHIT, FGF20, NUDT3, GAS7,
MYNN, DAZAP1, TMBIM6, PRKRIP1, CPEB4, OTUD3, HNRNPM, SYPL1, MRS2, POLR1D, DCUN1D2, NT5DC2, SFXN4, RTBDN, TP53I13, EEF2, KCNAB2, TRAPPC1, GID4, FOXJ3, STX16, PCDH1, ATG4B, PPM1J, CCM2,
SKIDA1, PSAP, TRPM7, PPID, SNX18, POFUT2, RSPH14, DEF6, SETD7, LMAN1L, SLC26A2, CALHM6, ALKBH3, C6orf89, CAMK2D, ZFP36L1, GLT8D2, RMND5A, SEPHS1, RPP40, C1orf53, MRPL12, BACH1, TM2D2, ALKBH2,
RGS7BP, BASP1, RPL27, LEMD1, IL20RA, GNE, CYP51A1, LAMA5, INS, POLG, TRMT44, PSMD12, SLC38A2, FKBP4, BCL2L2, LASP1, ALKBH1, ACBD6, TCP11L2, SCUBE2, RPS27AP5, SCAMP5, NSMCE4A, VAC14, NACC2,
TTC4, RCAN2, SCML4, CFAP144, KLHL7, PLA2G7, ROR1, SLC25A25, TEP1, PDP1, PELI2, DLX2, DDX46, OSBPL9, PJVK, GLRA2, ERCC6L2, MYO15B, ARVCF, PLEK2, SH2D6, MCM9, EHD1, EPC2, CLCN2,
GBX2, MAP2K5, CCDC88B, MYL6B, RNF115, BCL7C, LHFPL3, CACHD1, AKAP7, ARL10, SNX5, CDH23, TIPIN, NDUFA10, SPHK2, C2orf76, SLC46A1, MRPL28, SCN3B, SOX13, TRAPPC3, PIGH, CYC1, RANBP2, DBX2,
ECD, SLC75A1, GLI3, LGALS4, FABP5, EEF1AKMT2, NAPRT, NEK2, STAP2, MTA1, PGM1, TM7SF3, RGS10, CAPN12, CEP83, SLC39A5, SLC31A1, RELL2, LARGE1, SETD6, IDH2, HIPK2, PIK3C3, RPLP0, ADGRB3,
IGFBP5, NUP88, XPO6, SMOX, VPS4A, ADCY6, ABLIM3, CDC27, AR, LEFTY1, NUP85, TNFSF12, BARHL1, SFSWAP, CSNK1G2, CFAP69, TASOR2, RNF220, UQCR10, GAS2L1, MUTYH, NALF2, DDX21, MECP2, SLC24A1,
OCLN, ATP5PD, STXBP5L, IL17D, RGS9, DDX31, CRELD2, TSLIG3C, PRDM16, USP20, RABEPK, WRN, FAM204A, TMSB4X, VMP1, HOXC10, FAM171A1, PSMB1, MYL12B, CTDSP1, LRRK2, CYP27B1, MED28, COA5, SYNGAP1,
FBXO33, B2M, PRELID1, CAPN3, UBAC2, CLIC5, SHMT1, ERP29, MIF, PDZD2, FRG1, UBE2Z, PTPN18, IREB2, RASGRP2, MRPL3, PGF, NBN, POLD2, PLOD3, RAB3IL1, ACADSB, AVIL, TMEM116, SIRT1,
JADE2, FNBP4, TOM1L2, CEP55, RPL35, OSBPL6, SEMA6B, TOB1, MAMDC4, ARFRP1, PCSK2, RAB33A, RPS20, TMEM150B, VPS26B, GNA15, PRPH, SNRPG, OTUB1, RBM27, EPRS1, ATG101, TP53I11, OFD1, LLGL2,
LDB1, FAM241A, RBMS1, SC5D, CDC42SE2, PSMA6, LTAP1, PSME2, PPHLN1, PIWIL4, ATIC, FRA10AC1, KRT19, CARMIL3, IGFLR1, YJEFN3, ABCA7, TLCD4-RWDD3, POGLUT3, GPRC5C, CDC45, PTEN, NFKBIZ, HECTD4, FARS2,
R3HCC1, ATF1, HIP1R, METTL25, ILKAP, FNDC8, ESR1, GFUS, ULK3, THUMPD2, SCAF11, PPP1R3F, MRPS25, CHGA, PGGHG, DAB1, LSS, TIMM10B, HYAL2, RBM42, ZNF487, SRSF1, EOLA1, C15orf40, THOC6,
CAPZB, ARMC3, FHAD1, SIVA1, MXRA8, NUMBL, ATP5MC2, GALNT12, GTF3C6, YWHAQ, CAPN14, PPP1R35, ACTR8, GNL2, ABHD17B, GNAT1, RNF217, EIF3G, TYK2, COQ4, DUS3L, TKT, YBEY, LIN9, TNPO1,
FBXL20, ARF1, POLR3E, CCN1, RPS15A, GCGR, ESRP2, ZNF618, CCDC57, METTL5, STK16, ENTREP2, MAP4K4, ILK, OTULIN, TBC1D19, PPP2R3C, OTUB2, KCNMB4, GPAM, SLC41A1, MRPS12, PLEKHD1, PLXNA3, RBP4,
PFDN6, PRR34, RDH5, ATAD1, GPSM1, APPL2, TMEM267, TTLL13, KDM7A, ATXN10, RNASEK, CCDC59, LZIC, NDUFC2-KCTD14, DNPH1, HGH1, CKAP5, SERF2, THAP1, DSCR8, SLC12A9, MRPS11, ACADVL, DNAJC27, NELL2,
NATD1, IRF9, DOCK3, UROS, SMCHD1, MATCAP1, ITGB3BP, TPR, HILPDA, GALM, TMEM50B, TMEM94, TACC2, ZDHHC17, LDAH, RP9, AGRN, KCTD18, METTL22, PI4KA, PTRHD1, TSPYL6, KMT5B, CLCN6, ARAP1,
WSB1, MBOAT7, PABPC4, MARVELD2, THAP7, NOL8, IQCC, NSD1, RPL30, SPRED2, COPRS, EIF2B4, SOWAHD, TMEM232, STAG2, MICAL1, PCLO, CHPT1, DRC4, EVA1C, FGD4, JMJD7, NRBP1, RGS5, CIBAR1,
ABCB10, CENPT, ATP5MF-PTCD1, ANKRD46, WDR13, FADS1, DCK, EI24, BRAT1, MALT1, PHF20, OGFR, GSPT1, POMK, PDHA1, CHCHD10, GGPS1, CHKB, APLP1, SLC13A4, MKX, PRDX6, RGMA, HSPB6, ZNF182,
SMARCD2, MPV17L2, CD79A, PAN2, CLVS2, CELF2, WASHC2A, SSR4, RPL3, TMSB15A, PCGF2, TBCB, NEBL, MGME1, FRAT1, NAGK, EHBP1, TSR3, GAPDH, IFRD1, NDUFAF8, APBA1, NSG2, DIAPH1, PDE4D,
LDLRAD2, LOC730098, PLEKHM3, TRANK1, CAV2, TRUB2, FEM1B, SLC25A19, ZMYM2, MAP3K1, GPR35, LDLR, AMER3, BRWD1, DRGX, TAF9, LACTB, CDK5RAP3, PINLYP, SF3A3, KIAA1143, CHD4, PFKL, DHRS11, ZNF318,
CDPF1, HTRA1, SAR1B, SPECC1, SREK1, MKRN2, MYDGF, MTF1, CLSTN1, HYPK, RFX3, NIPBL, MGAT2, PYY, SAPCD1, GALNTL6, CD276, RPH3AL, ANGEL1, TSSK6, ATMIN, EDARADD, OSGEP, DPH5, PNPLA6,
SCAND3, LAMTOR1, PCNX3, NGDN, MRPL39, TMEM87B, VTN, TRIM25, GIT2, MFSD11, RNFT2, PAICS, SEC16B, PRKAR1A, BNC1, DUSP6, PYGM, ZNFX1, EBAG9, IGDCC3, SLC46A2, DDX23, CARD14, EXOC6B, SURF4,
GSAP, EPM2A, UPF2, FAM168B, TSNAX, PEX39, MPV17, ZBTB40, ADIRF, GABARAPL2, SLCO3A1, DAZL, METAP1D, SAT1, FBXW5, PANK2, AIDA, TNIP2, SLC9A6, RSRC2, DHTKD1, SLC25A32, MSX1, AHSA2P, GDF9,
DENND5B, FOXD1, DOK3, RIF1, TM9SF3, SERHL2, CCDC150, TMEM70, TRIM17, SLC2A4, ZFAND3, OPN1LW, MIXL1, GTPBP1, GOT2, CARNMT1, STRN4, ZNF746, IVNS1ABP, EIF4A3, TMTC2, TTLL7, RALGPS1, ZNF598, PGAP2,
STAG1, COL7A1, PPM1B, PSMD6, ZDHHC21, EPHA1, ETF1, SELENOH, AMH, KDM1A, PTPRD, SNX21, UGGT2, MBD3, ING4, MSH2, GDNF, SLC66A1LP, SART1, SH2D3C, RWDD3, ZNF552, SNX19, APRT, KPTN,
CYP39A1, AK5, AXIN1, ATXN7L3, EHD3, LRIT1, UCK1, SPCS1, STK24, PANK3, CD22, DLST, AHDC1, AFF1, EXOSC7, RPS6KL1, KCNIP1, ZNF791, LIPG, ATP5F1B, PPIH, BEX1, CDK7, SMAD5, CS,
MGAT1, TZMP1, UBE2T, CCNI2, MT1H, CACNG2, LIMK1, EIF5B, PIP5KL1, SPAG16, CYP2E1, GLUL, FOXI2, AUP1, ZNF436, CCER2, SLC30A5, HIF1A, MTG1, GBX1, UBE2Q2, UBQLN1, THAP5, PINX1, NDUFV2,
HHEX, PCSK6, HOXB7, CANT1, CMC4, PPP2R2B, OSTC, NHP2, PCMTD2, OSTM1, PRSS56, PKN1, ZBTB21, SSX2IP, NOP10, TEX14, WDR83, SNAPC4, YARS1, S100A13, SEC22B, DOLK, SOD2, HKDC1, MAP7D3,
ZNF260, MSANTD3, CYB5A, UBE2S, MADD, ELOVL1, RBMXL1, CILK1, ORMDL3, HES4, PDE4A, ABCB4, EIF4A1, RFWD3, SERTAD3, MMP16, NOTUM, GCAT, KCTD2, ATP5MF, TIGIT, MAU2, ALKBH4, CARD9, SDR39U1,
NLGN4X, TPGS1, SEPTIN3, SUMF1, CYBC1, TIAL1, COPS7B, LIN37, PABPC1, RNF6, PDCL3, JUND, VPS45, TLCD3A, TYSND1, KCNK6, FBXW8, PACS1, PLXNA4, PRDM15, EPHA4, NTRK2, ZNF778, KMT2C, DIPK1C,
SPOP, ABHD14A, ADAMTSL2, KIF3C, MAN1B1, MANF, HOXA1, EIF2S3, SH2B3, VSIG10, ARF4, GNB1L, APOM, NOXO1, MAPK11, ADSS1, AIFM3, TATDN3, SLC20A1, PAWR, LBR, UBXN2A, PLD3, C14orf39, NMNAT3,
TNNC1, UNC5C, HPCAL1, DTWD2, KANSL1L, KCNN4, FAM182B, RRM2B, FBXO31, ZMYM6, PCNX4, MTRR, CYP1A1, CCDC9, RUNX1T1, TSN, EXD3, AGTR1, RAP2B, LRRC37B, LHX6, UNC50, ARL4A, SRSF9, GABARAP,
HSPE1, PHTF2, NUP205, BSG, BTRC, MROH1, GPANK1, ADAMTSL4, ARPC1B, ST13, LSM14B, ADAM33, PCTP, TDRD12, DYNC1H1, ZNF780A, TMEM106B, SRM, C5orf24, STKLD1, P4HB, BMP2K, SYNJ1, GPBP1, SIGMAR1,
ARV1, M6PR, IQCF1, EPS8L2, PDCD5, KCTD11, DYM, ATP1B1, MRPS30, PPARG, NKAIN1, GALNT14, SREK1IP1, TOP2A, PRDX4, ARX, PPIL6, TRIR, LOX, TWIST2, GLYR1, TCIRG1, SLC6A12, PSIP1, CHN1,
SPTBN1, P3H3, PNISR, ZCCHC2, SRP72, FGF18, PRKRA, KYAT3, ITGB1, SLC25A39, HEATR4, IRGQ, RPS7, MCMBP, FTCD, YIF1B, TNRC18, DDX39A, ITPR3, RPS28, NPM1, PTCHD1, DYRK2, ZNF511, VPS35,
SOX6, SERPINB9, CNOT2, PPIB, PLCL2, APBB3, HSP90AA1, CASKIN2, BAG3, SLC27A2, PIGP, ISCU, AP1B1, SLC8A1, NCOA2, FANCD2OS, LYPD3, NARF, TLK2, NME2, COL1A2, CA2, NPDC1, RPS19BP1, MAST1,
TMEM101, PTPRU, COMTD1, BMP7, DLG4, SEPTIN7, DOCK6, PAK4, LYRM1, GARS1, TRMT1, CALM1, TXNIP, MTMR3, PLBD2, ALG1, RBX1, PLIN3, TSPAN10, PPP2R2C, UNC13A, WWTR1, CCSAP, CHFR, RAC3,
SRPRB, BMP8A, MCIDAS, LMF2, CALML5, DNASE1L1, VLDLR, DNAAF2, AFG3L2, HS3ST2, PEX11B, SGSM3, TOR1AIP1, RAB2B, SNX12, PALD1, BCL6, SAMD13, CUX1, C10orf143, RBBP6, DHCR24, MACROD1, TMEM263, THRAP3,
TUT4, PER2, SEMA3F, CHSY3, ID2, KEL, SURF1, ARL8B, FBXO41, ANKRD53, TRIP4, PXDN, C1orf174, F12, DDX42, TOR2A, CFAP43, FLII, MBTPS2, ODAD2, HTR4, EFHD2, ACP2, ANGEL2, DHPS,
ADAMTS1, DEGS1, FCRLB, PROSER3, DAPK1, TSHZ3, AGTRAP, CUTC, ELMOD3, HCFC1R1, LCORL, NT5DC1, ANKRD36, FADS2, MYO9B, ACSM3, DDX1, VOPP1, TECPR1, PTBP3, PLIN2, SLC7A10, FANCA, RAB41, PTPRO,
ALS2CL, CD24, PTPN6, HFE, ADAMTS18, VWA5B2, VAV2, SLC35E2B, TMEM237, VPS36, ANK3, RNMT, NUP153, GEMIN6, ST6GALNAC3, SAMD11, RPL7, MAP3K11, LOXL3, IMPACT, BCAT1, UPP2, ELAVL2, CCDC24, DDX5,
UVRAG, TBX10, MIPEP, PCIF1, IDH1, CSTF2, PLPPR4, IK, UCHL1, LBH, LCN12, KAT2B, ATAD2, BLACE, ERFL, TSFM, PPIC, CCDC85C, SNX24, CWC27, SAXO5, DLX4, SLC35B1, MVB12A, RRAGC,
PGR, CSNK1E, SEC23IP, MOB3A, HSD17B4, VPS16, HOXA11, RAB31, NDUFA3, NXPE3, NELFB, QPCT, FBN3, MRAS, SPTBN5, RPL26, SNRPF, TLR5, SLC30A10, TTC16, XPNPEP1, TNFRSF8, PGCKA1, ANKRD33B, RXRA,
SHC2, CNNM4, DNAJC28, TUBB2A, ALDH3B1, WEE1, ADAMTS16, RNF146, TRPV2, APBA3, NBPF1, NHSL3, RHOF, FLVCR1, KATNB1, UFC1, CARMIL1, CTSD, ZDHHC7, BUB3, ARCN1, PSMC4, CDKL5, GMNN, PIGO,
LMBRD1, RALBP1, PRDM10, IRX4, CPSF1, ASTN1, PJA1, H2BW1, WNT7A, NCAPD3, LMF1, L3HYPDH, IRGM, TBX21, POFUT3, PARP6, FRAT2, NMRK2, TUBB4A, AK1, C18orf32, RPS4X, SGSH, RNASE11, PTPN11,
OTUD4, MAN2C1, GRHL1, ENKUR, COL4A1, ECE2, BRME1, ANO4, SMPDL3A, ITGA5, NCDN, RFX2, PREB, ZFP36, SMC1A, ADAT3, LNPK, FADS3, TSLIG1, REV3L, MYO5A, ARHGAP22, MICALL2, RPP21, SHISA3,
RBBP7, PDCD2, CSE1L, STK32C, GCFC2, ZSCAN2, ZNF488, ARMC8, SLC6A19, UTF1, COX14, CCNT1, DTD1, ESYT2, RPA2, UBAP2L, POR, CCDC159, UACA, BRF2, ARID1B, CYTH3, METTL9, NBPF3, SFPQ,
GCHFR, PCDH19, ZNF428, SLC3A2, RAB11FIP3, NID2, PRR14, MED17, EML5, CCDC88C, APEX1, APOLD1, IPPK, BCR, PDLIM5, TLX2, HAL, SLIRP, SRPK3, SYTL1, PLEKHA3, CELF6, PITRM1, DDIT4, LHX4,
HPGD, ZBTB45, ZNF792, ISL2, PFKP, FBLIM1, PMS1, RIN3, ARRDC1, PAGR1, PTPRN2, NDUFA13, DAP3, FBXO11, INTS6, DAD1, SRPK2, MLXIP, TEFM, RBBP5, CT62, HAS3, RGL1, DBN1, EGR4,
TOMM40L, KCNAB3, MCOLN2, PLK1, PICALM, DGKA, PTAR1, DBNDD2, MRPL27, REX1BD, UBAC1, RCC1, KAT7, PSMD11, JAK2, MTHFD2, AFDN, CREBBP, SND1, TMEM184B, SMIM15, SPIN2B, GPM6B, MARK1, RNF14,
ZNF365, STAT3, LMTK2, CYP20A1, MLX, EPC1, CASP9, SCD, TEX10, TAB3, SSR3, MOAP1, SAMD3, LIX1L, ARHGEF10, NPHP4, EEA1, ITGA6, TDRD7, ZRANB2, FLOT2, SPTAN1, ATN1, PRKCG, FAM222A,
KCTD15, ZNF322, IL17REL, MEX3C, NAPG, SLC16A2, AFTPH, OGFOD2, PRKCZ, PLEKHM1, MFSD1, CASD1, SETD5, ASPG, RUVBL2, GALNS, HSPA8, S100A11, RAVER2, MPP1, VPS54, ACTR3B, SLX4IP, PLXDC1, MYADM
